Organism: Drosophila melanogaster
Source: Alliance of Genome Resources disease annotations
Evidence codes: IEA electronic annotation

Associated genes (2):
- hyx (hyrax): marker via orthology, IEA based on CDC73 (Hsa) | implicated via orthology, IEA based on CDC73 (Hsa)
- mt:ATPase6 (mitochondrial ATPase subunit 6): implicated via orthology, IEA based on ATP6 (Sce)

Disease: parathyroid carcinoma
An endocrine gland cancer located in the parathyroid glands located in the neck.
Identifier: DOID:1540
Synonyms: carcinoma of parathyroid gland; malignant neoplasm of parathyroid gland; malignant neoplasm of the parathyroid; malignant tumor of parathyroid gland; neoplasm of parathyroid gland; parathyroid carcinomas
Parent terms: is a carcinoma; is a Parathyroid Cancer
